DNA damage checkpoint
Homo sapiens, miEAA, miRPathDB GO Biological process mature

microRNAs (57):
hsa-let-7a-3p hsa-miR-106a-5p hsa-miR-106b-5p hsa-miR-125a-5p hsa-miR-125b-5p hsa-miR-133a-5p hsa-miR-138-5p hsa-miR-141-3p hsa-miR-152-3p hsa-miR-155-5p hsa-miR-15a-5p hsa-miR-17-5p hsa-miR-182-5p hsa-miR-185-5p hsa-miR-18a-5p hsa-miR-193b-3p hsa-miR-19a-3p hsa-miR-19b-3p hsa-miR-203a-5p hsa-miR-20a-5p hsa-miR-20b-5p hsa-miR-212-3p hsa-miR-223-3p hsa-miR-24-3p hsa-miR-25-3p
hsa-miR-27a-3p hsa-miR-300 hsa-miR-30a-5p hsa-miR-328-5p hsa-miR-34a-5p hsa-miR-34c-5p hsa-miR-3529-3p hsa-miR-3617-5p hsa-miR-363-3p hsa-miR-3659 hsa-miR-367-3p hsa-miR-376c-3p hsa-miR-4428 hsa-miR-4447 hsa-miR-4472 hsa-miR-449a hsa-miR-4666a-3p hsa-miR-486-3p hsa-miR-490-5p hsa-miR-5003-5p hsa-miR-505-5p hsa-miR-519d-3p hsa-miR-574-3p hsa-miR-641 hsa-miR-663a
hsa-miR-6885-5p hsa-miR-92a-2-5p hsa-miR-92a-3p hsa-miR-93-5p hsa-miR-935 hsa-miR-95-3p hsa-miR-98-3p
